Organism: Homo sapiens
Source: miEAA, KEGG mature

microRNAs (1629):
hsa-miR-4312, hsa-miR-1470, hsa-miR-6759-5p, hsa-miR-494-5p, hsa-miR-509-3-5p, hsa-miR-6876-5p, hsa-miR-30c-1-3p, hsa-miR-1208, hsa-miR-6836-5p, hsa-miR-222-3p, hsa-miR-3136-5p, hsa-miR-1244, hsa-miR-6879-3p, hsa-miR-4284, hsa-miR-655-3p, hsa-miR-1185-2-3p, hsa-miR-890, hsa-miR-135a-5p, hsa-miR-1178-3p, hsa-miR-210-3p, hsa-miR-6731-5p, hsa-miR-4691-3p, hsa-miR-455-3p, hsa-miR-6822-3p, hsa-miR-181b-5p,
hsa-miR-3692-5p, hsa-miR-4638-5p, hsa-miR-6871-3p, hsa-miR-365a-3p, hsa-miR-4720-5p, hsa-miR-302a-3p, hsa-miR-6852-5p, hsa-miR-149-5p, hsa-miR-548ae-5p, hsa-miR-144-5p, hsa-miR-10b-5p, hsa-miR-6130, hsa-miR-3685, hsa-miR-3689e, hsa-miR-744-5p, hsa-miR-5580-3p, hsa-miR-3116, hsa-miR-6727-3p, hsa-miR-5571-5p, hsa-miR-654-3p, hsa-miR-8061, hsa-miR-1268a, hsa-miR-134-3p, hsa-miR-3189-5p, hsa-miR-6732-3p,
hsa-miR-4775, hsa-miR-1246, hsa-miR-342-5p, hsa-miR-8063, hsa-miR-4696, hsa-miR-559, hsa-miR-210-5p, hsa-miR-5695, hsa-miR-4524b-3p, hsa-miR-4512, hsa-miR-876-5p, hsa-miR-4262, hsa-miR-374c-5p, hsa-miR-431-5p, hsa-miR-6515-5p, hsa-miR-513c-3p, hsa-miR-641, hsa-miR-6795-5p, hsa-miR-138-5p, hsa-miR-6795-3p, hsa-let-7f-1-3p, hsa-miR-301a-3p, hsa-miR-6857-5p, hsa-miR-3201, hsa-miR-6813-3p,
hsa-miR-548k, hsa-miR-107, hsa-miR-6894-5p, hsa-miR-1976, hsa-miR-5197-5p, hsa-miR-4304, hsa-miR-4310, hsa-miR-5696, hsa-miR-3163, hsa-miR-301b-3p, hsa-miR-1266-5p, hsa-miR-3199, hsa-miR-4517, hsa-miR-512-3p, hsa-miR-211-3p, hsa-miR-215-5p, hsa-miR-4680-5p, hsa-miR-4733-5p, hsa-miR-320c, hsa-miR-224-5p, hsa-miR-4501, hsa-miR-17-5p, hsa-miR-1269a, hsa-miR-5008-5p, hsa-miR-1908-5p,
hsa-miR-498-5p, hsa-miR-548au-5p, hsa-miR-663a, hsa-miR-6804-3p, hsa-miR-1268b, hsa-miR-450a-2-3p, hsa-miR-483-3p, hsa-miR-4660, hsa-miR-192-3p, hsa-miR-369-3p, hsa-miR-30c-5p, hsa-miR-100-5p, hsa-miR-6749-3p, hsa-miR-6088, hsa-miR-377-5p, hsa-miR-1207-5p, hsa-miR-137-3p, hsa-miR-548d-3p, hsa-let-7a-3p, hsa-miR-6835-5p, hsa-miR-548e-5p, hsa-miR-8082, hsa-miR-4488, hsa-miR-362-3p, hsa-miR-379-3p,
hsa-miR-935, hsa-miR-8089, hsa-miR-4539, hsa-miR-548g-5p, hsa-miR-6516-5p, hsa-miR-6753-5p, hsa-miR-3622b-5p, hsa-miR-6780b-5p, hsa-miR-489-3p, hsa-miR-7851-3p, hsa-miR-4446-3p, hsa-miR-136-3p, hsa-miR-548aj-5p, hsa-miR-4692, hsa-miR-148a-3p, hsa-miR-4714-5p, hsa-miR-4717-3p, hsa-miR-4511, hsa-miR-6742-3p, hsa-miR-4664-5p, hsa-miR-6859-3p, hsa-miR-548g-3p, hsa-miR-155-3p, hsa-miR-628-5p, hsa-miR-6878-3p,
hsa-miR-23a-3p, hsa-miR-5089-5p, hsa-miR-5581-5p, hsa-miR-128-3p, hsa-miR-875-3p, hsa-miR-4789-5p, hsa-miR-144-3p, hsa-miR-323b-5p, hsa-miR-7705, hsa-miR-133a-3p, hsa-miR-4794, hsa-miR-3689c, hsa-miR-4640-3p, hsa-miR-6819-5p, hsa-miR-411-5p, hsa-miR-6744-3p, hsa-miR-766-3p, hsa-miR-4665-5p, hsa-miR-6810-3p, hsa-miR-486-3p, hsa-miR-6760-5p, hsa-miR-548aq-5p, hsa-miR-5094, hsa-miR-19a-5p, hsa-miR-4768-5p,
hsa-miR-190a-3p, hsa-miR-4435, hsa-miR-8085, hsa-miR-5582-5p, hsa-miR-921, hsa-miR-361-5p, hsa-miR-4505, hsa-miR-378b, hsa-miR-365b-3p, hsa-miR-499b-3p, hsa-miR-607, hsa-miR-224-3p, hsa-miR-1197, hsa-miR-412-3p, hsa-miR-7106-5p, hsa-miR-3688-3p, hsa-miR-323a-3p, hsa-miR-548c-3p, hsa-miR-6875-5p, hsa-miR-6821-3p, hsa-miR-4717-5p, hsa-miR-4309, hsa-miR-664b-3p, hsa-miR-4329, hsa-miR-4638-3p,
hsa-miR-6733-3p, hsa-miR-4716-3p, hsa-miR-3134, hsa-miR-106a-5p, hsa-miR-451a, hsa-miR-3665, hsa-miR-4303, hsa-miR-3614-3p, hsa-miR-1233-5p, hsa-miR-98-5p, hsa-miR-1271-3p, hsa-miR-521, hsa-miR-421, hsa-miR-34c-5p, hsa-miR-4327, hsa-miR-149-3p, hsa-let-7b-3p, hsa-miR-6874-5p, hsa-miR-4779, hsa-miR-373-5p, hsa-miR-520e-3p, hsa-miR-5700, hsa-miR-8073, hsa-miR-99a-5p, hsa-miR-1915-5p,
hsa-miR-101-3p, hsa-miR-597-5p, hsa-miR-548ay-5p, hsa-miR-4676-3p, hsa-miR-92b-3p, hsa-miR-4799-5p, hsa-miR-6508-3p, hsa-miR-6756-3p, hsa-miR-193a-3p, hsa-miR-3659, hsa-miR-6764-5p, hsa-miR-6768-3p, hsa-let-7f-2-3p, hsa-miR-7156-3p, hsa-miR-4659b-3p, hsa-miR-4478, hsa-miR-548az-3p, hsa-miR-941, hsa-miR-3190-5p, hsa-miR-938, hsa-miR-6719-3p, hsa-miR-588, hsa-miR-5195-5p, hsa-miR-623, hsa-miR-5586-5p,
hsa-miR-1305, hsa-miR-18a-5p, hsa-miR-3616-3p, hsa-miR-1279, hsa-miR-5010-3p, hsa-miR-4306, hsa-miR-4666b, hsa-miR-3185, hsa-miR-4776-3p, hsa-miR-4433b-5p, hsa-miR-603, hsa-miR-761, hsa-miR-8087, hsa-miR-21-5p, hsa-miR-34b-3p, hsa-miR-6758-3p, hsa-miR-4722-3p, hsa-miR-4793-3p, hsa-miR-1468-3p, hsa-miR-573, hsa-miR-4688, hsa-miR-4736, hsa-miR-6720-5p, hsa-miR-6508-5p, hsa-miR-2117,
hsa-miR-3156-5p, hsa-miR-612, hsa-miR-3689a-3p, hsa-miR-548c-5p, hsa-miR-1247-3p, hsa-miR-103a-2-5p, hsa-miR-6500-3p, hsa-miR-548ao-5p, hsa-miR-5194, hsa-miR-4259, hsa-miR-557, hsa-miR-4436b-5p, hsa-miR-4261, hsa-miR-548a-3p, hsa-miR-548ah-3p, hsa-miR-4286, hsa-miR-1267, hsa-miR-2909, hsa-miR-4297, hsa-miR-6794-5p, hsa-miR-15a-5p, hsa-miR-136-5p, hsa-miR-548aj-3p, hsa-miR-630, hsa-miR-216a-3p,
hsa-miR-4295, hsa-miR-182-5p, hsa-miR-569, hsa-miR-6813-5p, hsa-miR-22-5p, hsa-miR-301a-5p, hsa-miR-4783-5p, hsa-miR-27b-3p, hsa-miR-664a-3p, hsa-miR-5587-3p, hsa-miR-6752-3p, hsa-miR-3167, hsa-miR-4537, hsa-miR-4270, hsa-miR-143-3p, hsa-miR-1238-3p, hsa-miR-3125, hsa-miR-598-3p, hsa-miR-5581-3p, hsa-miR-4503, hsa-miR-4283, hsa-miR-203a-3p, hsa-miR-202-5p, hsa-miR-154-3p, hsa-miR-6833-5p,
hsa-miR-5000-5p, hsa-miR-505-3p, hsa-miR-4530, hsa-miR-196b-5p, hsa-miR-1183, hsa-miR-4683, hsa-miR-942-5p, hsa-miR-4667-5p, hsa-miR-1-3p, hsa-miR-548ac, hsa-miR-4699-5p, hsa-miR-4701-5p, hsa-miR-8070, hsa-miR-212-3p, hsa-miR-33b-5p, hsa-miR-4316, hsa-miR-495-3p, hsa-miR-6888-3p, hsa-miR-1283, hsa-miR-5009-5p, hsa-miR-6784-3p, hsa-miR-4706, hsa-miR-570-5p, hsa-miR-4695-3p, hsa-miR-4691-5p,
hsa-miR-3160-5p, hsa-miR-203a-5p, hsa-miR-320d, hsa-miR-4257, hsa-miR-30b-5p, hsa-miR-764, hsa-miR-23c, hsa-miR-4668-3p, hsa-miR-5089-3p, hsa-miR-939-3p, hsa-miR-519c-5p, hsa-miR-2355-5p, hsa-miR-3689f, hsa-miR-519d-5p, hsa-miR-8068, hsa-miR-19b-3p, hsa-miR-3679-5p, hsa-miR-6884-5p, hsa-miR-5588-5p, hsa-miR-4468, hsa-miR-4725-3p, hsa-miR-4466, hsa-miR-6801-3p, hsa-miR-4729, hsa-miR-92a-3p,
hsa-miR-548l, hsa-miR-4538, hsa-miR-548am-5p, hsa-miR-4633-3p, hsa-miR-3120-5p, hsa-miR-17-3p, hsa-miR-511-3p, hsa-miR-3691-3p, hsa-miR-19a-3p, hsa-miR-1343-3p, hsa-miR-3941, hsa-miR-675-5p, hsa-miR-5001-5p, hsa-miR-671-5p, hsa-miR-665, hsa-miR-4757-3p, hsa-miR-6889-5p, hsa-miR-3180-3p, hsa-miR-6783-3p, hsa-miR-4796-3p, hsa-miR-320b, hsa-miR-518f-5p, hsa-miR-3128, hsa-miR-372-5p, hsa-miR-30e-5p,
hsa-miR-1277-5p, hsa-miR-6854-5p, hsa-miR-3161, hsa-miR-374a-3p, hsa-miR-3922-5p, hsa-miR-6825-5p, hsa-miR-6831-5p, hsa-miR-759, hsa-miR-93-3p, hsa-miR-3065-3p, hsa-miR-3918, hsa-miR-624-5p, hsa-miR-5090, hsa-miR-4287, hsa-miR-6715b-3p, hsa-miR-504-5p, hsa-miR-4456, hsa-miR-3126-5p, hsa-miR-4712-3p, hsa-miR-6809-3p, hsa-miR-335-5p, hsa-miR-6506-5p, hsa-miR-5197-3p, hsa-miR-6075, hsa-miR-20b-5p,
hsa-miR-100-3p, hsa-miR-7114-3p, hsa-miR-3660, hsa-miR-4659a-5p, hsa-miR-6737-5p, hsa-miR-3666, hsa-miR-548h-5p, hsa-miR-6843-3p, hsa-miR-6134, hsa-miR-1321, hsa-miR-544b, hsa-miR-548aq-3p, hsa-miR-99b-5p, hsa-miR-200b-5p, hsa-miR-4644, hsa-miR-6133, hsa-miR-6864-3p, hsa-miR-361-3p, hsa-miR-326, hsa-miR-1261, hsa-miR-6842-3p, hsa-miR-92a-1-5p, hsa-miR-6782-5p, hsa-miR-18b-3p, hsa-miR-6814-5p,
hsa-miR-6741-3p, hsa-miR-2278, hsa-miR-4447, hsa-miR-3142, hsa-miR-3135a, hsa-miR-590-5p, hsa-miR-4757-5p, hsa-miR-7151-3p, hsa-miR-4689, hsa-miR-585-3p, hsa-miR-6757-3p, hsa-miR-4684-3p, hsa-miR-1307-3p, hsa-miR-6858-5p, hsa-miR-3149, hsa-miR-5193, hsa-miR-548h-3p, hsa-miR-3934-5p, hsa-miR-6763-3p, hsa-miR-6891-5p, hsa-miR-5093, hsa-miR-3915, hsa-miR-943, hsa-miR-6773-3p, hsa-miR-4436b-3p,
hsa-miR-3148, hsa-miR-548w, hsa-miR-6722-3p, hsa-miR-2467-3p, hsa-miR-4662a-3p, hsa-miR-599, hsa-miR-518d-5p, hsa-miR-6758-5p, hsa-miR-4497, hsa-miR-548at-3p, hsa-miR-5192, hsa-miR-145-3p, hsa-miR-873-5p, hsa-miR-4763-3p, hsa-miR-3175, hsa-miR-6807-5p, hsa-miR-4802-3p, hsa-miR-4768-3p, hsa-miR-6765-5p, hsa-miR-6762-3p, hsa-miR-6128, hsa-miR-6791-5p, hsa-miR-564, hsa-miR-495-5p, hsa-miR-6790-3p,
hsa-miR-6777-3p, hsa-miR-2116-5p, hsa-miR-6765-3p, hsa-miR-324-3p, hsa-miR-548as-3p, hsa-miR-4430, hsa-miR-548aw, hsa-miR-586, hsa-miR-331-5p, hsa-miR-542-3p, hsa-miR-767-3p, hsa-miR-151b, hsa-miR-708-5p, hsa-miR-526b-5p, hsa-miR-1237-3p, hsa-miR-378i, hsa-miR-5685, hsa-miR-181d-5p, hsa-miR-106b-5p, hsa-miR-609, hsa-miR-128-2-5p, hsa-miR-26b-5p, hsa-miR-6888-5p, hsa-miR-6721-5p, hsa-miR-3605-5p,
hsa-miR-6747-5p, hsa-miR-5697, hsa-miR-4510, hsa-miR-520c-5p, hsa-miR-6743-5p, hsa-miR-3929, hsa-miR-6828-5p, hsa-miR-548ad-5p, hsa-miR-378a-5p, hsa-miR-619-3p, hsa-miR-642a-5p, hsa-miR-6789-5p, hsa-miR-27b-5p, hsa-miR-195-5p, hsa-miR-208a-3p, hsa-miR-3133, hsa-miR-223-3p, hsa-miR-550a-3-5p, hsa-miR-6797-3p, hsa-miR-510-3p, hsa-miR-5590-3p, hsa-miR-502-3p, hsa-miR-522-5p, hsa-miR-1302, hsa-miR-7112-3p,
hsa-miR-5591-5p, hsa-miR-8079, hsa-miR-548ar-5p, hsa-miR-7977, hsa-miR-640, hsa-miR-4703-3p, hsa-miR-3173-3p, hsa-miR-548o-5p, hsa-miR-520f-5p, hsa-miR-6841-3p, hsa-miR-96-5p, hsa-miR-3183, hsa-miR-1193, hsa-miR-3682-5p, hsa-miR-6829-3p, hsa-miR-7150, hsa-miR-6507-5p, hsa-miR-378d, hsa-miR-4753-3p, hsa-miR-6754-5p, hsa-miR-4676-5p, hsa-miR-6816-5p, hsa-miR-410-5p, hsa-miR-4453, hsa-miR-433-3p,
hsa-miR-4480, hsa-miR-4487, hsa-miR-6511b-3p, hsa-miR-654-5p, hsa-miR-5692a, hsa-miR-187-3p, hsa-miR-6824-3p, hsa-miR-1224-5p, hsa-miR-501-3p, hsa-let-7b-5p, hsa-miR-34a-5p, hsa-miR-548az-5p, hsa-miR-548ak, hsa-miR-33a-3p, hsa-miR-6746-5p, hsa-miR-30a-5p, hsa-miR-4789-3p, hsa-miR-6715a-3p, hsa-miR-6778-5p, hsa-miR-4766-5p, hsa-miR-206, hsa-miR-3909, hsa-miR-542-5p, hsa-miR-7704, hsa-miR-6787-5p,
hsa-miR-127-5p, hsa-miR-526a-5p, hsa-miR-8075, hsa-miR-4679, hsa-miR-1915-3p, hsa-miR-4469, hsa-miR-4668-5p, hsa-miR-4307, hsa-miR-593-5p, hsa-miR-6882-5p, hsa-miR-4639-5p, hsa-miR-4514, hsa-miR-544a, hsa-miR-548ab, hsa-miR-4772-3p, hsa-miR-502-5p, hsa-miR-4750-3p, hsa-miR-940, hsa-miR-376a-5p, hsa-miR-365b-5p, hsa-miR-1260b, hsa-miR-132-3p, hsa-miR-8057, hsa-miR-1295b-5p, hsa-let-7c-3p,
hsa-miR-5187-5p, hsa-miR-200b-3p, hsa-miR-381-3p, hsa-miR-1252-3p, hsa-miR-6826-3p, hsa-miR-3127-3p, hsa-miR-7158-3p, hsa-miR-6072, hsa-miR-4254, hsa-miR-4653-3p, hsa-miR-625-5p, hsa-miR-6834-5p, hsa-miR-523-5p, hsa-miR-519d-3p, hsa-miR-4781-5p, hsa-miR-30a-3p, hsa-miR-6085, hsa-miR-4428, hsa-miR-7111-5p, hsa-miR-501-5p, hsa-miR-718, hsa-miR-4649-3p, hsa-miR-7853-5p, hsa-miR-548bb-3p, hsa-miR-6851-5p,
hsa-miR-6729-5p, hsa-miR-576-3p, hsa-miR-676-5p, hsa-miR-1324, hsa-miR-4769-5p, hsa-miR-4756-5p, hsa-miR-548x-3p, hsa-miR-6512-3p, hsa-miR-20a-3p, hsa-miR-3192-5p, hsa-miR-190a-5p, hsa-miR-323b-3p, hsa-miR-548av-5p, hsa-miR-548t-5p, hsa-miR-548b-3p, hsa-miR-371b-5p, hsa-miR-130b-3p, hsa-miR-3121-3p, hsa-miR-1200, hsa-miR-4290, hsa-miR-668-3p, hsa-miR-29a-3p, hsa-miR-92a-2-5p, hsa-miR-3622a-5p, hsa-miR-6845-5p,
hsa-miR-4476, hsa-miR-296-3p, hsa-miR-6500-5p, hsa-miR-29a-5p, hsa-miR-374b-5p, hsa-miR-10a-5p, hsa-miR-4662a-5p, hsa-miR-3671, hsa-miR-3662, hsa-miR-27a-5p, hsa-miR-515-5p, hsa-miR-4685-3p, hsa-miR-2276-5p, hsa-miR-504-3p, hsa-miR-199a-5p, hsa-miR-6511a-3p, hsa-miR-1179, hsa-miR-920, hsa-miR-3934-3p, hsa-miR-571, hsa-miR-6730-3p, hsa-miR-449c-5p, hsa-miR-183-5p, hsa-miR-877-5p, hsa-miR-500b-3p,
hsa-miR-4795-5p, hsa-miR-3658, hsa-miR-6884-3p, hsa-miR-4999-5p, hsa-miR-1911-3p, hsa-miR-6885-3p, hsa-miR-492, hsa-miR-1296-5p, hsa-miR-8054, hsa-miR-4504, hsa-miR-4704-5p, hsa-miR-4649-5p, hsa-miR-3614-5p, hsa-miR-7160-5p, hsa-miR-4518, hsa-miR-298, hsa-miR-6787-3p, hsa-miR-589-5p, hsa-miR-7-1-3p, hsa-miR-204-5p, hsa-miR-3606-3p, hsa-miR-509-5p, hsa-miR-6806-5p, hsa-miR-141-3p, hsa-miR-3913-3p,
hsa-miR-7854-3p, hsa-miR-92b-5p, hsa-miR-3927-5p, hsa-miR-4741, hsa-miR-2113, hsa-miR-297, hsa-miR-4524a-5p, hsa-miR-20b-3p, hsa-miR-548j-5p, hsa-miR-648, hsa-miR-133b, hsa-miR-4418, hsa-miR-670-3p, hsa-miR-552-3p, hsa-miR-9-5p, hsa-miR-519b-5p, hsa-miR-4719, hsa-miR-10a-3p, hsa-miR-766-5p, hsa-miR-3141, hsa-miR-520c-3p, hsa-miR-4508, hsa-miR-21-3p, hsa-miR-6781-3p, hsa-miR-508-5p,
hsa-miR-548bb-5p, hsa-miR-5684, hsa-miR-4276, hsa-miR-767-5p, hsa-miR-520h, hsa-miR-450a-1-3p, hsa-miR-519a-5p, hsa-miR-6887-5p, hsa-miR-320a-3p, hsa-miR-519a-3p, hsa-miR-5088-3p, hsa-miR-8058, hsa-miR-3617-3p, hsa-miR-125b-5p, hsa-miR-4722-5p, hsa-let-7c-5p, hsa-miR-329-5p, hsa-miR-1180-5p, hsa-miR-4687-3p, hsa-miR-328-5p, hsa-miR-548ap-5p, hsa-miR-4251, hsa-miR-579-3p, hsa-miR-3145-5p, hsa-miR-4280,
hsa-miR-126-3p, hsa-miR-3911, hsa-miR-3184-5p, hsa-miR-375-3p, hsa-miR-576-5p, hsa-miR-550b-2-5p, hsa-miR-6847-5p, hsa-miR-18a-3p, hsa-miR-548f-5p, hsa-miR-193b-5p, hsa-miR-3180, hsa-let-7e-5p, hsa-miR-4420, hsa-miR-4659a-3p, hsa-miR-636, hsa-miR-4299, hsa-miR-142-5p, hsa-miR-3652, hsa-miR-6883-5p, hsa-miR-510-5p, hsa-miR-3672, hsa-miR-3689b-3p, hsa-miR-6892-3p, hsa-miR-302c-5p, hsa-miR-520g-5p,
hsa-miR-199a-3p, hsa-miR-4721, hsa-miR-122-5p, hsa-miR-6131, hsa-miR-592, hsa-miR-629-3p, hsa-miR-548p, hsa-miR-5004-5p, hsa-miR-4793-5p, hsa-miR-4716-5p, hsa-miR-129-5p, hsa-miR-3074-3p, hsa-miR-8066, hsa-miR-4780, hsa-miR-4458, hsa-miR-7107-5p, hsa-miR-3916, hsa-miR-5585-5p, hsa-miR-6090, hsa-miR-543, hsa-miR-16-5p, hsa-miR-548ai, hsa-miR-301b-5p, hsa-miR-1343-5p, hsa-miR-7843-5p,
hsa-miR-548ag, hsa-miR-1911-5p, hsa-miR-323a-5p, hsa-miR-5699-3p, hsa-miR-4529-3p, hsa-miR-146a-5p, hsa-miR-5047, hsa-miR-548d-5p, hsa-miR-6775-5p, hsa-miR-3147, hsa-miR-7-5p, hsa-miR-3646, hsa-miR-454-5p, hsa-miR-7113-3p, hsa-miR-376a-3p, hsa-miR-548e-3p, hsa-miR-3690, hsa-miR-1248, hsa-miR-3944-5p, hsa-miR-708-3p, hsa-miR-3686, hsa-miR-4423-3p, hsa-miR-193b-3p, hsa-miR-5589-3p, hsa-miR-3927-3p,
hsa-miR-1228-3p, hsa-miR-29b-3p, hsa-miR-143-5p, hsa-miR-634, hsa-miR-493-3p, hsa-miR-4724-5p, hsa-miR-24-3p, hsa-miR-409-3p, hsa-miR-324-5p, hsa-miR-3936, hsa-miR-6808-5p, hsa-miR-548an, hsa-miR-6886-3p, hsa-miR-3924, hsa-miR-9-3p, hsa-miR-3920, hsa-miR-4714-3p, hsa-miR-5186, hsa-miR-548n, hsa-miR-6076, hsa-miR-760, hsa-miR-3135b, hsa-miR-4500, hsa-miR-556-3p, hsa-miR-6844,
hsa-miR-449b-3p, hsa-miR-589-3p, hsa-miR-6861-5p, hsa-miR-1265, hsa-miR-532-3p, hsa-miR-367-3p, hsa-miR-4291, hsa-miR-1255a, hsa-miR-31-5p, hsa-miR-4753-5p, hsa-miR-1228-5p, hsa-miR-4520-3p, hsa-miR-204-3p, hsa-miR-7843-3p, hsa-miR-4791, hsa-miR-6776-5p, hsa-miR-1914-5p, hsa-miR-6868-5p, hsa-miR-584-5p, hsa-miR-3925-5p, hsa-miR-4786-3p, hsa-miR-7155-5p, hsa-let-7d-3p, hsa-miR-3151-3p, hsa-miR-3680-3p,
hsa-miR-5586-3p, hsa-miR-1250-5p, hsa-miR-5579-3p, hsa-miR-577, hsa-let-7a-5p, hsa-miR-6786-3p, hsa-miR-330-3p, hsa-miR-1185-1-3p, hsa-miR-6859-5p, hsa-miR-29b-1-5p, hsa-miR-6780b-3p, hsa-miR-6823-5p, hsa-miR-6728-5p, hsa-miR-7159-5p, hsa-miR-6893-3p, hsa-miR-7106-3p, hsa-miR-363-3p, hsa-miR-25-3p, hsa-miR-6792-3p, hsa-miR-1281, hsa-miR-6890-5p, hsa-miR-520d-3p, hsa-miR-520g-3p, hsa-miR-6738-5p, hsa-miR-6881-5p,
hsa-miR-302b-3p, hsa-miR-6763-5p, hsa-miR-32-5p, hsa-miR-429, hsa-miR-642a-3p, hsa-miR-4643, hsa-miR-6810-5p, hsa-miR-4438, hsa-miR-4439, hsa-miR-889-3p, hsa-miR-340-5p, hsa-miR-4784, hsa-miR-432-3p, hsa-miR-130a-3p, hsa-miR-6856-5p, hsa-miR-1234-3p, hsa-miR-3928-3p, hsa-miR-7856-5p, hsa-miR-29b-2-5p, hsa-miR-651-3p, hsa-miR-3117-3p, hsa-miR-3196, hsa-miR-4761-3p, hsa-miR-4677-5p, hsa-miR-3664-3p,
hsa-miR-657, hsa-miR-548ba, hsa-miR-4797-5p, hsa-miR-7114-5p, hsa-miR-1227-5p, hsa-miR-3074-5p, hsa-miR-3124-3p, hsa-miR-1912-3p, hsa-miR-6785-5p, hsa-miR-384, hsa-miR-1227-3p, hsa-miR-3682-3p, hsa-miR-6885-5p, hsa-miR-4489, hsa-miR-2682-5p, hsa-miR-382-3p, hsa-miR-568, hsa-miR-6873-3p, hsa-miR-3978, hsa-miR-7975, hsa-miR-4654, hsa-miR-541-3p, hsa-miR-448, hsa-miR-5698, hsa-miR-3667-5p,
hsa-miR-4520-2-3p, hsa-miR-615-5p, hsa-miR-8055, hsa-miR-593-3p, hsa-miR-411-3p, hsa-miR-548ay-3p, hsa-miR-4700-5p, hsa-miR-3650, hsa-miR-3145-3p, hsa-miR-1322, hsa-miR-548f-3p, hsa-miR-4695-5p, hsa-miR-1297, hsa-miR-138-1-3p, hsa-miR-6788-5p, hsa-miR-4423-5p, hsa-miR-3689b-5p, hsa-miR-4723-3p, hsa-miR-148b-3p, hsa-miR-371b-3p, hsa-miR-454-3p, hsa-miR-587, hsa-miR-190b-5p, hsa-miR-6511a-5p, hsa-miR-221-5p,
hsa-miR-141-5p, hsa-miR-1299, hsa-miR-1290, hsa-miR-522-3p, hsa-miR-1247-5p, hsa-miR-3960, hsa-miR-4659b-5p, hsa-miR-545-3p, hsa-miR-664a-5p, hsa-miR-4498, hsa-miR-4263, hsa-miR-6501-5p, hsa-miR-550a-3p, hsa-miR-1245b-5p, hsa-miR-6811-3p, hsa-let-7g-3p, hsa-miR-4778-5p, hsa-miR-20a-5p, hsa-miR-5693, hsa-miR-4653-5p, hsa-miR-23b-3p, hsa-miR-4795-3p, hsa-miR-6792-5p, hsa-miR-4799-3p, hsa-miR-34b-5p,
hsa-miR-578, hsa-miR-608, hsa-miR-4690-3p, hsa-miR-186-3p, hsa-miR-4640-5p, hsa-miR-195-3p, hsa-miR-151a-5p, hsa-miR-7153-5p, hsa-miR-3190-3p, hsa-miR-4313, hsa-miR-2110, hsa-miR-150-5p, hsa-miR-6875-3p, hsa-miR-6750-5p, hsa-miR-1909-3p, hsa-miR-1229-3p, hsa-miR-3189-3p, hsa-miR-6833-3p, hsa-miR-6846-3p, hsa-miR-653-5p, hsa-miR-302d-3p, hsa-miR-432-5p, hsa-miR-31-3p, hsa-miR-6769b-5p, hsa-miR-6855-5p,
hsa-miR-4433a-5p, hsa-miR-4761-5p, hsa-miR-181b-3p, hsa-miR-3192-3p, hsa-miR-6840-3p, hsa-miR-6503-3p, hsa-miR-6132, hsa-miR-5196-5p, hsa-miR-7847-3p, hsa-miR-7845-5p, hsa-miR-519b-3p, hsa-miR-1276, hsa-miR-4777-3p, hsa-miR-650, hsa-miR-548am-3p, hsa-miR-5787, hsa-miR-6866-3p, hsa-miR-5010-5p, hsa-miR-1229-5p, hsa-miR-6848-3p, hsa-miR-6799-5p, hsa-miR-6733-5p, hsa-miR-1260a, hsa-miR-550a-5p, hsa-miR-518e-5p,
hsa-miR-3123, hsa-miR-4441, hsa-miR-8076, hsa-miR-200c-3p, hsa-miR-4519, hsa-miR-367-5p, hsa-miR-644a, hsa-miR-3155a, hsa-miR-4651, hsa-miR-22-3p, hsa-miR-378a-3p, hsa-miR-4804-5p, hsa-miR-3120-3p, hsa-miR-4708-5p, hsa-miR-7154-3p, hsa-miR-490-5p, hsa-miR-371a-3p, hsa-miR-4271, hsa-miR-365a-5p, hsa-miR-3127-5p, hsa-miR-7108-3p, hsa-miR-582-5p, hsa-miR-216b-5p, hsa-miR-6873-5p, hsa-miR-4707-5p,
hsa-miR-378c, hsa-miR-6851-3p, hsa-miR-4646-5p, hsa-miR-4318, hsa-miR-1288-5p, hsa-miR-200a-3p, hsa-miR-892c-3p, hsa-miR-6505-5p, hsa-miR-6870-5p, hsa-miR-3157-3p, hsa-miR-214-3p, hsa-miR-125a-3p, hsa-miR-423-3p, hsa-miR-3177-3p, hsa-miR-1225-5p, hsa-miR-548ar-3p, hsa-miR-1255b-5p, hsa-miR-3139, hsa-miR-184, hsa-miR-7703, hsa-miR-4325, hsa-miR-6770-5p, hsa-miR-6504-3p, hsa-miR-6826-5p, hsa-miR-6509-3p,
hsa-miR-4492, hsa-miR-485-5p, hsa-let-7i-5p, hsa-miR-494-3p, hsa-miR-6512-5p, hsa-miR-34a-3p, hsa-miR-6129, hsa-miR-4725-5p, hsa-miR-6086, hsa-miR-6891-3p, hsa-miR-4652-3p, hsa-miR-6769a-3p, hsa-miR-4678, hsa-miR-548ap-3p, hsa-miR-4747-5p, hsa-miR-450b-5p, hsa-miR-4726-5p, hsa-miR-6862-5p, hsa-miR-4693-3p, hsa-miR-580-5p, hsa-miR-3171, hsa-miR-548y, hsa-miR-4735-5p, hsa-miR-3976, hsa-miR-6510-5p,
hsa-miR-4499, hsa-miR-2682-3p, hsa-miR-4534, hsa-miR-1269b, hsa-miR-4298, hsa-miR-762, hsa-miR-3919, hsa-miR-874-3p, hsa-miR-4762-5p, hsa-miR-7111-3p, hsa-miR-6509-5p, hsa-miR-199b-5p, hsa-miR-6736-3p, hsa-miR-5011-5p, hsa-miR-4279, hsa-miR-7973, hsa-miR-302f, hsa-miR-744-3p, hsa-miR-6867-5p, hsa-miR-130b-5p, hsa-miR-5589-5p, hsa-miR-549a-3p, hsa-miR-186-5p, hsa-miR-6768-5p, hsa-miR-1825,
hsa-miR-1827, hsa-miR-4672, hsa-miR-4433a-3p, hsa-miR-30d-5p, hsa-miR-8485, hsa-miR-452-5p, hsa-miR-615-3p, hsa-miR-208b-3p, hsa-miR-4755-5p, hsa-miR-4731-5p, hsa-miR-377-3p, hsa-miR-513a-3p, hsa-miR-3191-5p, hsa-miR-616-5p, hsa-miR-584-3p, hsa-miR-7849-3p, hsa-miR-5682, hsa-miR-6827-5p, hsa-miR-181a-2-3p, hsa-miR-4302, hsa-miR-1253, hsa-miR-6883-3p, hsa-miR-6779-5p, hsa-miR-6793-3p, hsa-miR-5583-3p,
hsa-miR-300, hsa-miR-6789-3p, hsa-miR-6745, hsa-miR-1913, hsa-let-7g-5p, hsa-miR-4667-3p, hsa-miR-507, hsa-miR-3612, hsa-miR-6726-5p, hsa-miR-4715-3p, hsa-miR-19b-2-5p, hsa-miR-1225-3p, hsa-miR-1910-3p, hsa-miR-6832-5p, hsa-miR-371a-5p, hsa-miR-6734-3p, hsa-miR-625-3p, hsa-miR-5011-3p, hsa-miR-4701-3p, hsa-miR-6081, hsa-miR-4711-5p, hsa-miR-1245a, hsa-miR-6769a-5p, hsa-miR-4733-3p, hsa-miR-3977,
hsa-miR-27a-3p, hsa-miR-3179, hsa-miR-3154, hsa-miR-6764-3p, hsa-miR-1272, hsa-miR-3617-5p, hsa-miR-16-2-3p, hsa-miR-6777-5p, hsa-miR-5683, hsa-miR-133a-5p, hsa-miR-3609, hsa-miR-6127, hsa-miR-4747-3p, hsa-miR-7844-5p, hsa-miR-3155b, hsa-miR-3170, hsa-miR-4650-5p, hsa-miR-6862-3p, hsa-miR-5007-5p, hsa-miR-6818-3p, hsa-miR-98-3p, hsa-miR-7109-5p, hsa-miR-6499-3p, hsa-miR-548j-3p, hsa-miR-372-3p,
hsa-miR-6748-5p, hsa-miR-548t-3p, hsa-miR-3606-5p, hsa-miR-342-3p, hsa-miR-28-5p, hsa-miR-3619-3p, hsa-miR-4781-3p, hsa-miR-7846-3p, hsa-miR-595, hsa-miR-3674, hsa-miR-29c-3p, hsa-miR-4421, hsa-miR-548b-5p, hsa-miR-185-3p, hsa-miR-619-5p, hsa-miR-4645-3p, hsa-miR-6846-5p, hsa-miR-139-5p, hsa-miR-655-5p, hsa-miR-3926, hsa-miR-539-5p, hsa-miR-4472, hsa-miR-1294, hsa-miR-4671-3p, hsa-miR-562,
hsa-miR-4758-3p, hsa-miR-4300, hsa-miR-3943, hsa-miR-6761-5p, hsa-miR-4524a-3p, hsa-miR-497-5p, hsa-miR-3153, hsa-miR-185-5p, hsa-miR-4330, hsa-miR-219b-5p, hsa-miR-181a-5p, hsa-miR-490-3p, hsa-miR-1301-3p, hsa-miR-541-5p, hsa-miR-548ae-3p, hsa-miR-6793-5p, hsa-miR-4495, hsa-miR-19b-1-5p, hsa-miR-30b-3p, hsa-miR-15b-5p, hsa-miR-6890-3p, hsa-miR-6832-3p, hsa-miR-4723-5p, hsa-miR-548av-3p, hsa-miR-6893-5p,
hsa-miR-4707-3p, hsa-miR-4726-3p, hsa-miR-1304-5p, hsa-miR-3187-3p, hsa-miR-585-5p, hsa-miR-652-3p, hsa-miR-6797-5p, hsa-miR-338-3p, hsa-miR-6853-5p, hsa-miR-339-5p, hsa-miR-6513-5p, hsa-miR-3619-5p, hsa-miR-424-5p, hsa-miR-33a-5p, hsa-miR-196a-3p, hsa-miR-518c-5p, hsa-miR-642b-3p, hsa-miR-215-3p, hsa-miR-676-3p, hsa-miR-6867-3p, hsa-miR-1972, hsa-miR-4755-3p, hsa-miR-6514-3p, hsa-miR-449a, hsa-miR-4705,
hsa-miR-4639-3p, hsa-miR-3130-3p, hsa-miR-6802-3p, hsa-miR-26a-5p, hsa-miR-363-5p, hsa-miR-6838-5p, hsa-miR-4433b-3p, hsa-miR-484, hsa-miR-197-5p, hsa-miR-6887-3p, hsa-miR-2355-3p, hsa-miR-3913-5p, hsa-miR-4803, hsa-miR-514a-3p, hsa-miR-7157-5p, hsa-miR-6083, hsa-miR-422a, hsa-miR-3182, hsa-miR-5006-3p, hsa-miR-548as-5p, hsa-miR-2054, hsa-miR-4301, hsa-miR-520b-3p, hsa-miR-212-5p, hsa-miR-520d-5p,
hsa-miR-181c-5p, hsa-miR-503-5p, hsa-miR-500a-5p, hsa-miR-335-3p, hsa-miR-331-3p, hsa-miR-147a, hsa-miR-874-5p, hsa-miR-383-3p, hsa-miR-3150a-3p, hsa-miR-4529-5p, hsa-miR-4448, hsa-miR-146a-3p, hsa-miR-32-3p, hsa-miR-483-5p, hsa-miR-6817-3p, hsa-miR-451b, hsa-miR-211-5p, hsa-miR-6869-5p, hsa-miR-127-3p, hsa-miR-3681-3p, hsa-miR-514b-3p, hsa-miR-6881-3p, hsa-miR-409-5p, hsa-miR-939-5p, hsa-miR-302a-5p,
hsa-miR-887-5p, hsa-miR-5590-5p, hsa-miR-4697-5p, hsa-miR-1185-5p, hsa-miR-6077, hsa-miR-3938, hsa-miR-493-5p, hsa-miR-4732-5p, hsa-let-7a-2-3p, hsa-miR-548a-5p, hsa-miR-5003-5p, hsa-miR-126-5p, hsa-miR-9500, hsa-miR-6516-3p, hsa-miR-6747-3p, hsa-miR-604, hsa-miR-330-5p, hsa-miR-3122, hsa-miR-6808-3p, hsa-miR-513b-3p, hsa-miR-4746-3p, hsa-miR-6864-5p, hsa-miR-30c-2-3p, hsa-miR-145-5p, hsa-miR-329-3p,
hsa-miR-513a-5p, hsa-miR-4311, hsa-miR-6736-5p, hsa-miR-4770, hsa-miR-646, hsa-miR-205-5p, hsa-miR-302c-3p, hsa-miR-1304-3p, hsa-miR-106a-3p, hsa-miR-548ax, hsa-miR-373-3p, hsa-miR-6812-5p, hsa-miR-130a-5p, hsa-miR-524-5p, hsa-miR-3132, hsa-miR-6084, hsa-miR-944, hsa-miR-548ah-5p, hsa-miR-382-5p, hsa-miR-125a-5p, hsa-miR-3917, hsa-miR-4526, hsa-miR-610, hsa-miR-4743-3p, hsa-miR-519e-5p,
hsa-miR-4252, hsa-miR-6852-3p, hsa-miR-6769b-3p, hsa-miR-548i, hsa-miR-196b-3p, hsa-miR-302e, hsa-miR-4749-3p, hsa-miR-6818-5p, hsa-miR-3678-5p, hsa-miR-5189-3p, hsa-miR-370-3p, hsa-miR-3198, hsa-miR-1226-3p, hsa-miR-5680, hsa-miR-8052, hsa-miR-142-3p, hsa-miR-192-5p, hsa-let-7f-5p, hsa-let-7d-5p, hsa-miR-548aa, hsa-miR-637, hsa-miR-548au-3p, hsa-miR-3157-5p, hsa-miR-765, hsa-miR-1224-3p,
hsa-miR-4671-5p, hsa-miR-4739, hsa-miR-6798-5p, hsa-miR-5584-5p, hsa-miR-3910, hsa-miR-154-5p, hsa-miR-575, hsa-miR-3937, hsa-miR-188-5p, hsa-miR-338-5p, hsa-miR-5582-3p, hsa-miR-4443, hsa-miR-6772-5p, hsa-miR-3150b-3p, hsa-miR-5003-3p, hsa-miR-552-5p, hsa-miR-4756-3p, hsa-miR-4424, hsa-miR-2116-3p, hsa-miR-6771-5p, hsa-miR-6895-3p, hsa-miR-3689a-5p, hsa-miR-647, hsa-miR-6735-5p, hsa-miR-380-3p,
hsa-miR-4700-3p, hsa-miR-4675, hsa-miR-6848-5p, hsa-miR-6734-5p, hsa-miR-5196-3p, hsa-miR-6849-3p, hsa-miR-6800-3p, hsa-miR-1292-3p, hsa-miR-661, hsa-miR-4314, hsa-miR-3613-3p, hsa-miR-203b-3p, hsa-miR-4253, hsa-miR-1271-5p, hsa-miR-7515, hsa-miR-3663-5p, hsa-miR-6880-5p, hsa-miR-570-3p, hsa-miR-140-3p, hsa-miR-651-5p, hsa-miR-378h, hsa-miR-656-3p, hsa-miR-2861, hsa-miR-4749-5p, hsa-miR-6868-3p,
hsa-miR-496, hsa-miR-4699-3p, hsa-miR-7110-3p, hsa-miR-1250-3p, hsa-miR-1237-5p, hsa-miR-196a-5p, hsa-miR-181b-2-3p, hsa-miR-4778-3p, hsa-miR-583, hsa-miR-4446-5p, hsa-miR-6739-5p, hsa-miR-152-3p, hsa-miR-889-5p, hsa-miR-4773, hsa-miR-3162-5p, hsa-miR-103a-3p, hsa-miR-4742-3p, hsa-miR-218-5p, hsa-miR-497-3p, hsa-miR-4465, hsa-miR-337-3p, hsa-miR-574-5p, hsa-miR-4632-5p, hsa-miR-6845-3p, hsa-miR-4760-5p,
hsa-miR-3689d, hsa-miR-4282, hsa-miR-4656, hsa-miR-4260, hsa-miR-487a-3p, hsa-miR-378e, hsa-miR-613, hsa-miR-128-1-5p, hsa-miR-512-5p, hsa-miR-5699-5p, hsa-miR-660-3p, hsa-miR-3679-3p, hsa-miR-155-5p, hsa-miR-4425, hsa-miR-3649, hsa-miR-4324, hsa-miR-4635, hsa-miR-520a-3p, hsa-miR-1914-3p, hsa-miR-4455, hsa-miR-5007-3p, hsa-miR-93-5p, hsa-miR-3714, hsa-miR-548x-5p, hsa-miR-6822-5p,
hsa-miR-223-5p, hsa-miR-922, hsa-miR-5572, hsa-miR-466, hsa-miR-6791-3p, hsa-miR-6079, hsa-miR-6879-5p, hsa-miR-488-5p, hsa-miR-410-3p, hsa-miR-4525, hsa-miR-2115-3p, hsa-miR-197-3p, hsa-miR-146b-5p, hsa-miR-122b-3p, hsa-miR-6780a-3p, hsa-miR-4760-3p, hsa-miR-135b-5p, hsa-miR-567, hsa-miR-506-3p, hsa-miR-548z, hsa-miR-3119, hsa-miR-6778-3p, hsa-miR-6835-3p, hsa-miR-6762-5p, hsa-miR-4728-5p,
hsa-miR-1249-5p, hsa-miR-122b-5p, hsa-miR-590-3p, hsa-miR-1262, hsa-miR-3616-5p, hsa-miR-105-5p, hsa-miR-8067, hsa-miR-3921, hsa-miR-4328, hsa-miR-5190, hsa-miR-499a-3p, hsa-miR-6760-3p, hsa-miR-1226-5p, hsa-miR-4713-5p, hsa-miR-4648, hsa-miR-4646-3p, hsa-miR-374a-5p, hsa-miR-4477a, hsa-miR-769-5p, hsa-miR-423-5p, hsa-miR-1273h-5p, hsa-miR-519c-3p, hsa-miR-891b, hsa-miR-3160-3p, hsa-miR-148a-5p,
hsa-miR-374c-3p, hsa-miR-6836-3p, hsa-miR-191-5p, hsa-miR-877-3p, hsa-miR-1275, hsa-miR-4524b-5p, hsa-miR-124-3p, hsa-miR-6877-5p, hsa-miR-6124, hsa-miR-8072, hsa-miR-3678-3p, hsa-miR-4777-5p, hsa-miR-548s, hsa-miR-4709-3p, hsa-miR-4666a-3p, hsa-miR-6780a-5p, hsa-miR-4677-3p, hsa-miR-216b-3p, hsa-miR-6816-3p, hsa-miR-214-5p, hsa-miR-221-3p, hsa-miR-378f, hsa-miR-3615, hsa-miR-3667-3p, hsa-miR-6882-3p,
hsa-miR-452-3p, hsa-miR-1236-3p, hsa-miR-873-3p, hsa-miR-526b-3p

microRNA set: cGMP-PKG signaling pathway
